Cell type: Muscle cells, Synovium
Species: Mus musculus
Database: singleCellBase
Papers: Distinct fibroblast subsets drive inflammation and damage in arthritis
Tissue: Synovium

Markers, PMID 31142839 (3):
- Actn3 (actinin alpha 3)
- Aldoa (aldolase A, fructose-bisphosphate)
- Tnnt3 (troponin T3, skeletal, fast)
